Organism: Homo sapiens
Source: Probes & Drugs

Targets (6):
- PTPN1 (protein tyrosine phosphatase non-receptor type 1): biochemical pActivity 5.77
- PTPN11 (protein tyrosine phosphatase non-receptor type 11): biochemical pActivity 5.96
- PTPN6 (protein tyrosine phosphatase non-receptor type 6): biochemical pActivity 6.45
- PTPN7 (protein tyrosine phosphatase non-receptor type 7): biochemical pActivity 5.11
- PTPRC (protein tyrosine phosphatase receptor type C): biochemical pActivity 4.07
- PTPRJ (protein tyrosine phosphatase receptor type J): biochemical pActivity 4.18

Compound: NSC-87877
